Gene set: Increased Circulating Corticosterone Level MP:0001745
Species: Mus musculus
Database: Enrichr library MGI Mammalian Phenotype Level 4 2024
Set type: genes associated with a phenotype
Resource: http://www.informatics.jax.org/

Genes (45):
- Adcyap1 (adenylate cyclase activating polypeptide 1)
- Agtr2 (angiotensin II receptor, type 2)
- Apoe (apolipoprotein E)
- Armc5 (armadillo repeat containing 5)
- Atp1a1 (ATPase, Na+/K+ transporting, alpha 1 polypeptide)
- Cebpb (CCAAT/enhancer binding protein beta)
- Cnr1 (cannabinoid receptor 1)
- Crh (corticotropin releasing hormone)
- Cyp11b1 (cytochrome P450, family 11, subfamily b, polypeptide 1)
- Dbh (dopamine beta hydroxylase)
- Dhcr7 (7-dehydrocholesterol reductase)
- Dlg4 (discs large MAGUK scaffold protein 4)
- Drd2 (dopamine receptor D2)
- Ghr (growth hormone receptor)
- Grid2 (glutamate receptor, ionotropic, delta 2)
- Gtf2ird1 (general transcription factor II I repeat domain-containing 1)
- Hint2 (histidine triad nucleotide binding protein 2)
- Hsd11b1 (hydroxysteroid 11-beta dehydrogenase 1)
- Htr2c (5-hydroxytryptamine (serotonin) receptor 2C)
- Lep (leptin)
- Lepr (leptin receptor)
- Mchr1 (melanin-concentrating hormone receptor 1)
- Men1 (multiple endocrine neoplasia 1)
- Nlgn2 (neuroligin 2)
- Npy1r (neuropeptide Y receptor Y1)
- Npy5r (neuropeptide Y receptor Y5)
- Nr3c1 (nuclear receptor subfamily 3, group C, member 1)
- Pdyn (prodynorphin)
- Pitpna (phosphatidylinositol transfer protein, alpha)
- Pla2g10 (phospholipase A2, group X)
- Plat (plasminogen activator, tissue)
- Pomc (pro-opiomelanocortin-alpha)
- Prop1 (paired like homeodomain factor 1)
- Rai1 (retinoic acid induced 1)
- Samd1 (sterile alpha motif domain containing 1)
- Scg5 (secretogranin V)
- Sst (somatostatin)
- Tgfb1 (transforming growth factor, beta 1)
- Tmem35a (transmembrane protein 35A)
- Traf3 (TNF receptor-associated factor 3)
- Ucn (urocortin)
- Vgf (VGF nerve growth factor inducible)
- Wfs1 (wolframin ER transmembrane glycoprotein)
- Whrn (whirlin)
- Zeb1 (zinc finger E-box binding homeobox 1)
